Organism: Homo sapiens
Source: DSigDB
Evidence: approved drug, PubChem bioassay activity

Targets (7):
- NR3C1 (nuclear receptor subfamily 3 group C member 1): IC50 0.433 uM; Potency 0.9771 uM; Potency 3.378 uM
- ESR1 (estrogen receptor 1): Potency 0.0217 uM; Potency 0.1096 uM; Potency 0.2371 uM; Ratio Potency (uM) 0.396585 uM
- AR (androgen receptor): Potency 0.0015 uM; Ratio Potency (uM) 0.00223835 uM; Ratio Potency (uM) 0.00881713 uM; Potency 0.0095 uM
- PGR (progesterone receptor): Ki 0.00187 uM; EC50 0.0022 uM
- NFE2L2 (NFE2 like bZIP transcription factor 2): Potency 24.3365 uM; Ratio Potency (uM) 25.2886 uM
- SLC6A4 (solute carrier family 6 member 4): IC50 4.537 uM
- SHBG (sex hormone binding globulin): Kd 0.01072 uM

Compound: norethindrone
